autosomal recessive congenital ichthyosis 14
Xenopus laevis, Alliance of Genome Resources disease annotations

An autosomal recessive congenital ichthyosis that is characterized by lamellar ichthyosis, ectropion, eclabium and hyperkeratosis that has material basis in homozygous or compound heterozygous mutation in the SULT2B1 gene on chromosome 19q13.

Identifier: DOID:0080258
Synonyms: ARCI14; SULT2B1-RELATED CONDITION
Parent terms: is a autosomal recessive congenital ichthyosis
Evidence codes: IEA electronic annotation

Associated genes (2):
- sult2b1.L (sulfotransferase family 2B member 1 L homeolog): implicated via orthology, IEA based on SULT2B1 (Hsa)
- sult2b1.S (sulfotransferase family 2B member 1 S homeolog): implicated via orthology, IEA based on SULT2B1 (Hsa)
